Organism: Homo sapiens
Source: Gene Ontology annotations
Aspect: biological process
Evidence codes: IMP mutant phenotype

Genes annotated directly (1):
- CASQ1 (calsequestrin 1): involved in, IMP PMID:27185316; IMP PMID:28895244

Further genes annotated to more specific terms (5):
- ASPH (aspartate beta-hydroxylase)
- CRACR2A
- STIM1 (stromal interaction molecule 1)
- STIM2 (stromal interaction molecule 2)
- STIMATE (STIM activating enhancer)

GO term: positive regulation of store-operated calcium channel activity
Any process that activates or increases the frequency, rate or extent of store-operated calcium channel activity.
Identifier: GO:1901341
Synonyms: up regulation of store-operated calcium channel activity; up-regulation of store-operated calcium channel activity; upregulation of store-operated calcium channel activity
Parent terms: is a regulation of store-operated calcium channel activity; is a positive regulation of cation channel activity
Child terms with annotated genes: activation of store-operated calcium channel activity (5)
